Organism: Rattus norvegicus
Source: Alliance of Genome Resources disease annotations
Evidence codes: IEA electronic annotation

Associated genes (1):
- Ift43 (intraflagellar transport 43): implicated via orthology, IEA based on IFT43 (Hsa)

Disease: retinitis pigmentosa 81
A retinitis pigmentosa that has material basis in homozygous mutation in the IFT43 gene on chromosome 14q24.
Identifier: DOID:0080292
Synonyms: RP81
Parent terms: is a autosomal recessive disease; is a retinitis pigmentosa
